Disease: retinitis pigmentosa 9
Species: Danio rerio
Database: Alliance of Genome Resources disease annotations
Description: A retinitis pigmentosa that has material basis in mutation in the RP9 gene on chromosome 7p14.
Identifier: DOID:0110387
Synonyms: RP9; RP9-RELATED CONDITION
Parent terms: is a autosomal dominant disease; is a retinitis pigmentosa
Evidence codes: IEA electronic annotation

Associated genes (1):
- rp9 (RP9 pre-mRNA splicing factor): implicated via orthology, IEA based on RP9 (Hsa)
